hsa-miR-4769-3p
Homo sapiens, Harmonizome dataset TargetScan Predicted Conserved microRNA Targets

Link: http://www.targetscan.org/cgi-bin/targetscan/vert_70/targetscan.cgi?mirg=hsa-miR-4769-3p
Set type: microRNA
Association: target gene-microRNA associations predicted using conserved miRNA seed sequences
Measurement: association by computational motif search

Genes (280):
GABRA1, SETX, CSTF3, VEZT, OSER1, COPS2, SHOC2, CPNE4, DAB1, CDC26, ZNF423, TUBGCP5, ATP5F1E, HNRNPA2B1, IGF1, GPR82, NIPBL, WDR3, ZNF384, BCL6, RAB6A, WIPI2, EML4, PANK1, HDAC2,
ADGRF2P, LENG9, PRRX1, DGCR2, NQO1, ZNF248, SART3, PRTFDC1, TRRAP, PLPPR5, MSL1, PAK2, GLIS3, TMEM158, ASB2, KCTD16, ADGRL3, SEMA6A, FXR1, SPAST, POU4F2, LRRFIP1, FBXL2, CLIC4, HPCAL4,
NEDD4L, MTURN, ZNF154, ERBIN, TAF1, CCDC136, TNS2, RNF125, RBM15, VAPA, ERBB3, SIDT1, NET1, ILF3, ZFP91, SEC22C, MARCHF5, STK4, IL2RA, LARP1, BNC2, SDK2, LINC03122, NCOA5, SUPT3H,
ESRRG, DMD, ANP32E, PAIP2B, KANSL1, KHSRP, ZNF608, KCNIP3, ZNF792, LIMS1, TMTC1, HTRA2, INPP5B, JPH3, SFPQ, FRAT2, GPR22, OTUD1, SPATA31D3, CALD1, PXDN, TP53INP1, PTAR1, CYTH3, GGACT,
TMEM178B, ETV1, PRRC2C, NAA25, MAP3K13, B4GALT7, MIER1, UBE2Z, CCDC47, PCDH11X, GNAI3, ICE2, SLC16A12, CSNK1G1, GRM5, VANGL1, HIPK2, ATRX, SYT2, UBE2W, GARIN2, KIF5C, GJC1, C2CD4A, TASOR,
NAA15, CAVIN4, DCAF1, NYAP2, CCBE1, YTHDC1, EPB41L3, CFL2, ID2, CLPB, JCAD, LRRN1, METTL9, SRFBP1, ATP9A, AGFG1, CAMTA1, MAP3K2, ZDHHC9, RASSF10, ARCN1, OPCML, ABCG8, SEPTIN11, C3orf62,
RALB, LINC02914, BDNF, CNBP, ZNF81, SAMD12, ZBTB38, ZBTB44, PDAP1, MTHFR, PPARGC1A, NFAM1, PTK7, BCL6B, CAPRIN1, CNTNAP1, HYOU1, AMOT, SLC17A4, STX1B, EIF6, SMIM12, ZFP3, CTDSPL2, CHIT1,
LHX6, LEMD3, FAM131A, KHNYN, SLC6A6, ARFIP2, BLTP3A, SYT6, HK2, MCTS1, HOOK3, HDX, SLC7A14, SENP5, SF3B3, TNPO3, RNF144B, CCNJL, CYB5R3, DMRTA2, KLHL24, SZRD1, ANTXR1, FOXP2, PSME3IP1,
FAM199X, SKAP2, CFAP44, L2HGDH, ACVR1C, CIPC, LIF, LDB3, TPRG1, MTPN, TAF5L, QKI, DNAJB12, ZNHIT6, ATP1B4, NFAT5, QTMAN, RUNX3, DIXDC1, SNX27, ZNF148, TMOD2, KPNA1, ANK3, ARK2C,
MBP, LGALS8, TNRC6B, FGD1, STPG1, ANKRD52, SRRM4, SECISBP2L, SETBP1, MTDH, EFCAB14, MLEC, AQP4, LPP, SLC38A12, MBNL1, TENM4, GPR61, ENAH, CLYBL, PHACTR4, RORA, TSC1, VGLL3, TLCD5,
REPS2, DDHD1, DCAF10, ST8SIA1, FKTN, SSR3, BCL2L2, CNNM1, EPM2AIP1, SLC9A1, PLXNA4, KLHDC10, RAB6B, SOCS6, TSHZ2, ACVR2B, STRBP, NUS1, SMAD3, FBXL18, CBL, TRPS1, SPRY3, SCN4B, NFYA,
TMEM185B, MR1, GATAD2B, IGF2BP1, ONECUT2
